Organism: Sus scrofa
Source: Gene Ontology annotations
Aspect: biological process
Evidence codes: IBA biological aspect of ancestor; IEA electronic annotation; ISS sequence or structural similarity

Genes annotated directly (4):
- CSN2 (casein beta): involved in, IBA; IEA
- CSN3 (casein kappa): involved in, IBA; IEA
- STAT5A (signal transducer and activator of transcription 5A): involved in, ISS
- STAT5B (signal transducer and activator of transcription 5B): involved in, ISS

Genes annotated directly: involved in, IEA (5):
GPAT4, FOXB1, ZBTB7B, SRC, ERBB4

Further genes annotated to more specific terms (1):
- OXTR (oxytocin receptor)

GO term: lactation
The regulated release of milk from the mammary glands and the period of time that a mother lactates to feed her young.
Identifier: GO:0007595
Synonyms: milk secretion
Parent terms: is a body fluid secretion; part of mammary gland development
Child terms with annotated genes: milk ejection reflex (1)
